# nerve growth factor signaling pathway (GO:0038180)

Organism: Mus musculus
Source: miEAA, GO Annotations indirect mature

microRNAs (25):
mmu-let-7d-5p mmu-miR-1195 mmu-miR-804 mmu-miR-30e-5p mmu-miR-223-3p mmu-miR-381-3p mmu-miR-5101 mmu-miR-206-3p mmu-miR-30a-5p mmu-miR-1a-3p mmu-miR-539-5p mmu-miR-425-5p mmu-miR-758-3p mmu-miR-759 mmu-miR-452-5p mmu-miR-124-3p mmu-miR-3074-2-3p mmu-miR-3082-5p mmu-miR-665-3p mmu-miR-3089-5p mmu-miR-320-3p mmu-miR-34b-5p mmu-miR-30d-5p mmu-miR-495-3p mmu-miR-362-5p
